regulation of glucosylceramidase activity (GO:1905123)
Homo sapiens, miEAA, GO Annotations indirect mature

microRNAs (31):
- hsa-miR-4424
- hsa-miR-99a-3p
- hsa-miR-3658
- hsa-miR-205-3p
- hsa-miR-142-5p
- hsa-miR-4735-5p
- hsa-miR-340-5p
- hsa-miR-4775
- hsa-miR-3942-3p
- hsa-miR-4755-5p
- hsa-miR-5590-3p
- hsa-miR-6761-5p
- hsa-miR-99b-3p
- hsa-miR-590-3p
- hsa-miR-125a-5p
- hsa-miR-5006-3p
- hsa-miR-4446-5p
- hsa-miR-92a-3p
- hsa-miR-125b-5p
- hsa-miR-670-5p
- hsa-miR-345-3p
- hsa-miR-222-3p
- hsa-miR-6796-3p
- hsa-miR-365a-3p
- hsa-miR-7-5p
- hsa-miR-6501-3p
- hsa-miR-4324
- hsa-miR-136-5p
- hsa-miR-3174
- hsa-miR-4732-3p
- hsa-miR-4319
